# Arenaviridae infectious disease

Organism: Rattus norvegicus
Source: Rat Genome Database disease ontology annotations
Evidence codes: ISO sequence orthology

A viral infectious disease that results in infection in rodents and humans, has material basis in Arenaviridae viruses.

Genes annotated directly (7):
- Stat2 (signal transducer and activator of transcription 2): ameliorates, ISO PMID:15723812
- Cd1d1 (CD1d1 molecule): ISO PMID:32153566
- Atm (ATM serine/threonine kinase): ISO PMID:21641396
- Tfrc (transferrin receptor): ISO from CTD PMID:17287727
- Il21 (interleukin 21): ISO PMID:21423809
- Il27 (interleukin 27): ISO PMID:29593047
- Mapk8 (mitogen-activated protein kinase 8): ISO PMID:11927625

Further genes annotated to more specific terms (15):
Cd274, Clec12a, Dag1, Ifnar1, Ifngr1, Il1rl1, Il21r, Irf7, Irf9, Ncr1, Nfkb1, Nfkb2, Pdcd1, Stat1, Was

Identifier: DOID:3944
Synonyms: Arenaviridae Infection; arenaviridae infections; Arenavirus Infection; arenavirus infections
Parent terms: is a RNA Virus Infections
Child terms with annotated genes: lymphocytic choriomeningitis (15); Lassa fever (1)
